Organism: Schizosaccharomyces pombe
Source: PomBase single-locus phenotype annotations

Genes whose perturbation gives this phenotype (1):
- lem2 (LEM domain nuclear inner membrane protein Heh1/Lem2): lem2delta (deletion, Co-immunoprecipitation experiment) PMID:26744419

Phenotype: normal histone H3-K9 dimethylation at subtelomeric heterochromatin during vegetative growth
A cellular process phenotype observed in the vegetative growth phase of the life cycle in which the dimethylation of lysine at position 9 of histone H3 in subtelomeric regions is normal (i.e. indistinguishable from wild type).
Identifier: FYPO:0006429
Synonyms: normal histone H3 K9 methylation at subtelomeric heterochromatin during vegetative growth; normal histone H3-K9 methylation at subtelomeres during vegetative growth; normal histone H3K9me2 at subtelomeric heterochromatin during vegetative growth; normal histone lysine H3 K9 methylation at subtelomeric heterochromatin during vegetative growth
Parent terms: is a normal histone H3-K9 methylation during vegetative growth
